microRNA set: cellular response to hepatocyte growth factor stimulus (GO:0035729)
Species: Homo sapiens
Database: miEAA, GO Annotations indirect mature

microRNAs (69):
hsa-let-7b-5p, hsa-let-7e-5p, hsa-miR-1-3p, hsa-miR-105-5p, hsa-miR-124-3p, hsa-miR-1250-3p, hsa-miR-1296-5p, hsa-miR-139-3p, hsa-miR-148a-3p, hsa-miR-152-3p, hsa-miR-16-5p, hsa-miR-181a-5p, hsa-miR-186-5p, hsa-miR-192-5p, hsa-miR-199a-3p, hsa-miR-200a-3p, hsa-miR-206, hsa-miR-21-5p, hsa-miR-215-5p, hsa-miR-218-5p, hsa-miR-224-3p, hsa-miR-24-3p, hsa-miR-26a-5p, hsa-miR-26b-5p, hsa-miR-2909,
hsa-miR-3148, hsa-miR-3164, hsa-miR-32-5p, hsa-miR-320a-3p, hsa-miR-324-3p, hsa-miR-329-3p, hsa-miR-335-3p, hsa-miR-335-5p, hsa-miR-338-3p, hsa-miR-338-5p, hsa-miR-340-5p, hsa-miR-3609, hsa-miR-362-3p, hsa-miR-375-3p, hsa-miR-3978, hsa-miR-423-3p, hsa-miR-4284, hsa-miR-4512, hsa-miR-4694-3p, hsa-miR-509-3p, hsa-miR-522-3p, hsa-miR-526b-5p, hsa-miR-548aa, hsa-miR-548ah-5p, hsa-miR-548ap-3p,
hsa-miR-548t-3p, hsa-miR-564, hsa-miR-5696, hsa-miR-579-3p, hsa-miR-580-5p, hsa-miR-6124, hsa-miR-642a-5p, hsa-miR-664b-3p, hsa-miR-6781-5p, hsa-miR-6820-3p, hsa-miR-6895-5p, hsa-miR-7160-3p, hsa-miR-7853-5p, hsa-miR-7977, hsa-miR-877-3p, hsa-miR-9-5p, hsa-miR-92a-3p, hsa-miR-92b-3p, hsa-miR-96-5p
